Organism: Sus scrofa
Source: Gene Ontology annotations
Aspect: cellular component
Evidence codes: IBA biological aspect of ancestor; IEA electronic annotation

Genes annotated directly (3):
- ARPC1A (actin related protein 2/3 complex subunit 1A): located in, IEA
- ARPC2 (actin related protein 2/3 complex subunit 2): located in, IEA
- PLEKHO1 (pleckstrin homology domain containing O1): is active in, IBA | located in, IEA

GO term: muscle cell projection membrane
The portion of the plasma membrane surrounding a muscle cell projection.
Identifier: GO:0036195
Parent terms: is a cell projection membrane; part of muscle cell projection
